Gene set: PMC2600644__F4
Species: Homo sapiens
Database: Harmonizome dataset PFOCR Pathway Figure Associations 2024
Description: Pathway schematic of significantly regulated genes in (A) NFKB signalling and (B) MAP kinase signalling (Pathway Figure Optical Character Recognition, )
Study: PMC2600644
Link: https://pfocr.wikipathways.org/figures/PMC2600644__F4.html
Set type: pathway
Association: protein-pathway associations extracted from figures in published literature
Measurement: association by literature curation

Genes (50):
RASGRP1, TNFAIP3, TRAF3IP2, FOS, TRAF3, MAP4K2, TICAM1, DUSP8, MAP3K12, RASGRP2, NFKBIL1, RELB, MBIP, TNFRSF1A, RAC2, MAPK6, MAP2K6, NFKBIA, MKNK1, ADRB2, JUN, MAP3K14, MALT1, DUSP1, MAPK12,
NFKBIE, TNFRSF10A, REL, RELA, CDC42, NFKB1, ADORA2B, DUSP5, TNFRSF10B, MAP4K1, MAPK14, TRAF5, TRAIP, TRAF4, MAP4K4, MAP3K2, TRAF1, TNFRSF9, MAPK3, MAP3K8, TLR1, EDARADD, TNFRSF8, TRADD, TRAF6
